negative regulation of interleukin-8 production
Bos taurus, Gene Ontology annotations

Any process that stops, prevents, or reduces the frequency, rate, or extent of interleukin-8 production.

Identifier: GO:0032717
Synonyms: down regulation of interleukin-8 production; down-regulation of interleukin-8 production; downregulation of interleukin-8 production; negative regulation of IL-8 production
Parent terms: is a negative regulation of cytokine production; is a regulation of interleukin-8 production
Regulates: negatively regulates interleukin-8 production
Aspect: biological process
Evidence codes: IBA biological aspect of ancestor; IEA electronic annotation; ISS sequence or structural similarity

Genes annotated directly (2):
- BPI (bactericidal permeability increasing protein): involved in, IBA
- BCL3 (BCL3 transcription coactivator): involved in, ISS; IEA

Genes annotated directly: involved in, IEA (7):
- CACTIN (cactin, spliceosome C complex subunit)
- ANXA1 (annexin A1)
- TLR6 (toll like receptor 6)
- ELANE (elastase, neutrophil expressed)
- PTPN22 (protein tyrosine phosphatase non-receptor type 22)
- KLF4 (KLF transcription factor 4)
- SSC5D (scavenger receptor cysteine rich family member with 5 domains)
